Organism: Drosophila melanogaster
Source: miRecords validated targets

Validated targets (1):
- Khc-73 (Kinesin heavy chain 73): PMID 21145002

microRNA: dme-mir-313
